Organism: Homo sapiens
Source: CellMarker 2.0
Tissue: Blood
Condition: Sézary syndrome

Marker genes (6):
- CD2 (CD2 molecule): experiment (PMID 34314480)
- CD3: experiment (PMID 34314480)
- CD4 (CD4 molecule): experiment (PMID 34314480)
- CD5 (CD5 molecule): experiment (PMID 34314480)
- CD7 (CD7 molecule): experiment (PMID 34314480)
- DPP4 (dipeptidyl peptidase 4): reported as CD26; experiment (PMID 34314480)

Cell type: T-cell lineage, Blood, Sézary syndrome
Papers: Improved Sézary cell detection and novel insights into immunophenotypic and molecular heterogeneity in Sézary syndrome. Blood 2021 (PMID 34314480)
